MBOAT2 (Homo sapiens): relations recorded in curated interaction databases

MBOAT2 interacts with ADRB2 (IntAct/BioGRID) [PMID 28298427]; ATP2A1 (BioGRID) [PMID 34079125]; BCAP31 (BioGRID) [PMID 34079125]; CA9 (BioGRID) [PMID 28692057]; CCDC47 (BioGRID) [PMID 35271311]; EMD (BioGRID) [PMID 34079125]; HSD17B11 (BioGRID) [PMID 34079125]; HSD3B7 (BioGRID) [PMID 34079125]; LAMP5 (BioGRID) [PMID 33961781]; LNPK (BioGRID) [PMID 34079125]; OTULINL (BioGRID) [PMID 31056421]; PLEKHA4 (BioGRID) [PMID 31091453]; PRKN (BioGRID) [PMID 35256949]; REEP5 (BioGRID) [PMID 34079125]; RPN1 (BioGRID) [PMID 34079125]; RPN2 (BioGRID) [PMID 34079125]; SEC61B (BioGRID) [PMID 34079125]; SEC62 (BioGRID) [PMID 34079125]; SLC22A2 (BioGRID) [PMID 33961781]; ST7 (BioGRID) [PMID 29395067]; TCTN2 (IntAct/BioGRID) [PMID 26638075]; TCTN3 (IntAct/BioGRID) [PMID 26638075]; TGOLN2 (BioGRID) [PMID 35696571]; TMT1A (BioGRID) [PMID 34079125]; TRIM67 (BioGRID) [PMID 36215168].